Organism: Homo sapiens
Source: Harmonizome dataset GeneRIF Biological Term Annotations
Set type: biological term
Association: gene-biological term associations from literature-supported statements describing functions of genes
Measurement: association by literature curation

Genes (20):
- ACE (angiotensin I converting enzyme)
- BDKRB1 (bradykinin receptor B1)
- BDKRB2 (bradykinin receptor B2)
- C4A (complement C4A (Chido/Rodgers blood group))
- CD93 (CD93 molecule)
- CDH5 (cadherin 5)
- CRP (C-reactive protein)
- DPP4 (dipeptidyl peptidase 4)
- ETV6 (ETS variant transcription factor 6)
- F12 (coagulation factor XII)
- FCN3 (ficolin 3)
- KLK1 (kallikrein 1)
- MASP2 (MBL associated serine protease 2)
- MME (membrane metalloendopeptidase)
- NOS3 (nitric oxide synthase 3)
- PLG (plasminogen)
- PRKCQ (protein kinase C theta)
- SELE (selectin E)
- SERPING1 (serpin family G member 1)
- XPNPEP2 (X-prolyl aminopeptidase 2)

Set: angioedema
condition similar to urticarai but with swelling occuring in a lower layer of the dermis as well as in the subcutis (Experimental Factor Ontology, EFO_0005532)
